# H3K23ac_H9

Organism: Homo sapiens
Source: Harmonizome dataset Roadmap Epigenomics Histone Modification Site Profiles
Set type: histone modification site profile
Association: gene-histone modification site profile associations by modification of histone near gene in cell or tissue
Measurement: histone DNA-binding by ChIP-seq

Genes (1832):
UBE2D1, ZNF207, ALS2, RBM33, IFI27L1, RIMS2, FGD3, RPL23, SCO1, CDC73, DNAJC5, PCNP, KRTAP12-2, CSNK1G1, UQCRC1, LOC440028, PPP1R12C, ATRAID, WTAP, SNORD76, XTBD1, ABI2, MALL, CPNE5, AP1G1,
WDR87, ADAMTS20, SNORD95, NPTN, LMTK3, TM9SF4, LOC100506388, NMNAT2, C3orf62, PSMD8, ZFP30, ZNF260, TMEM167A, PSAT1, ZNF133, ASRGL1, TMEM43, HNRNPM, NDUFS2, SUCLG1, FOXB2, CHRNA5, ECD, NAGPA, ITGB8,
ZSCAN30, PCBD2, SWAP70, ZNF561, SEC23B, ZNF345, ZDHHC16, CCSER1, GNAI3, SON, CEP95, KLHDC2, WDR77, DMAC2L, C16orf95, EIF2S3, PFN2, ZBED5, LNPK, FAM47E, OSER1, RPL24, ORC2, UFSP2, C11ORF48,
DPYSL3, ZFP91, REEP3, MRPL17, ANKHD1-EIF4EBP3, PPP2CB, METTL25B, RARS2, PROK1, LYSMD2, RHOB, RBM26-AS1, WBP2NL, AASDHPPT, ELMOD2, DCPS, PCDH1, SCAND3, TUBGCP3, RBM12B-AS1, TM9SF3, ZNF490, TCERG1, ARID4A, LOC100129931,
MIR302B, TDP2, CDKN2AIP, CNPY1, EMSY, TRPC4, KRTAP12-3, TK2, HDGF, HBP1, TIMM13, ANKRD17, SUV39H2, ABCE1, HNRNPUL2-BSCL2, TRIM59, NCOR1, TBC1D31, SIX3, OAZ2, TIMM17A, FEM1B, ETFDH, TNPO3, HAGH,
SYNCRIP, TLCD1, VPS37A, SNRNP200, PRDX5, MIR632, EEF1AKMT3, ELOVL6, BCL2L12, TSPAN2, ADAMTS4, USP32, DTNB, AHSA1, HBS1L, TATDN3, FUBP1, SH3BP1, GLUD1, ACP2, CHD1L, GRK6, MTCL3, RBBP4, IPO11,
ADARB2-AS1, TTC34, CEP70, ZZZ3, UAP1, C15orf40, HNRNPA3, RNF138P1, VPS4B, MRPL47, DDIAS, PIGN, NR4A3, MTRF1L, CDPF1, PHYHIP, SNHG15, TJP1, RIMKLB, RAMAC, SMG7, NECTIN4, G3BP2, MGME1, GSTCD,
UBE2E2, JMJD6, MIR1253, RMST, ATPAF2, MGC45800, MRTFB, ARPC5, NAA50, MIR4522, LSM14A, PPM1B, SNORD59A, GPN3, ACTR3, WDR76, NSD3, NT5C2, MTRES1, METTL21A, INTS4, DUOX2, SMG7-AS1, RPLP1, FLJ42393,
RPAP2, SNRNP40, TXN, MRPL9, EID3, URM1, INPP5B, CPZ, LGALS17A, BTBD9, LATS1, NEDD1, LZTS3, PLAU, TMCC1, KPNA3, GAN, ZNF292, SNORD139, DFFB, TNIP2, MUC1, FGD4, GULP1, EIF6,
MARCHF2, VMP1, WDR20, CBX6, FRAS1, SDHAF1, SHC4, HMG20A, ZNF518A, RCCD1, AVIL, CCR9, EIF2AK3, TMEM260, GGT7, SLC27A2, CNOT4, MINDY2, C2CD3, CLDND1, ARL5B, MIR4761, MED22, CCDC163, ADGRL2,
CTTN, TSLIG1, SNORD2, ZNF385C, WSB1, DCAKD, NUP85, GABPB1-IT1, HADHA, MAN2B2, PTPRK, EGLN3, TIA1, DROSHA, LOC100287944, UQCC6, NSRP1, TIMM10B, WDPCP, LSM10, HMMR, NDUFB8, NFS1, SRSF7, LOC100507217,
PBXIP1, MAP3K20, TTI1, HMGN4, CACYBP, ATG101, FBXO22, SF3B3, PABIR1, RNF149, NMT1, DZIP3, STYXL1, CCDC167, RPL7A, CCNL2, SNORD46, MPP2, PPME1, GTF2E1, HINFP, RNF220, RAB3GAP2, ASH1L, PTDSS1,
CAPN10, SMARCD3, COX11, VTI1A, ARMC5, CASC3, RAP1GAP2, GPATCH4, CMTM8, CASP7, CGN, CCT8, ARHGAP4, CA5B, LGALS14, PFKM, SNRPA, PGAP4, TOMM7, GAS5, HCFC1, ASPHD2, ARFIP1, USF1, SNTN,
KMT2E, CELF1, YARS2, HS2ST1, CCDC171, PPP3CA-DT, ANKHD1, MBLAC2, PLPPR5, ICA1, SLC45A2, CYB561A3, CLK1, TUBA4B, HSPA9, MIR130B, SMC4, KIAA1958, VEZT, WDR48, SLC6A3, RUFY1, UBE2QL1, CENPBD1P, MDM4,
NANOG, H2AC11, CLTC, ZNF644, TMEM183A, ORC6, APAF1, CENATAC, NOP14, SBSN, MYBL1, SLC31A1, TMEM129, MIR4278, ATOH7, CHORDC1, MIR326, FADS2, ATP5MC3, INTS13, CFAP263, SNORD44, PTPN13, AURKB, RPL22L1,
RPS15, CCDC97, CCT6A2P, LBP, MOCS3, FBXW4, VASH2, CDV3, VPS35L, RUSC2, SNORD28, FOXA3, NR2E1, SMO, HTR1E, H3C7, CCN2, KARS1, PSMG1, TWNK, PI4K2A, ZNF830, MRPS31, LRRC57, DIS3L2,
TRNT1, TMEM63A, RAB11FIP5, CASQ1, FNDC4, HMGN1, PPP1R12A, DUSP5, DUSP6, HDLBP, CNBP, KDM5C, NDUFA7, HPF1, TBCC, MRGPRG, GP1BB, VAMP4, UNK, MAGEF1, SPAG5, ASIC2, COG8, CDK4, AP1AR,
ZNF850, CDKL2, CALD1, MIR3184, PIGS, GRAMD4, CYP4V2, COL25A1, PCK2, NUDT5, MIR4256, MIR4738, ATP5MF, HNRNPH1, CSE1L, ARHGAP32, ARHGAP19, EPC1, EIF3E, FASTKD3, BCAT1, PREPL, GLIPR2, DENR, INAVA,
CDC14A, TTC41P, KHDC4, GLMN, NXF1, JAK2, EIF4EBP3, DDX24, MAPKBP1, FIBP, SIAH3, KIAA1671, SUGP1, NUP214, ATF6B, ATP6V1G2, C11orf58, PVT1, CNOT2, HNRNPA1P10, GALNT10, LOC728752, FBXL14, ORC3, BCL7B,
TYW5, MRPL24, NXPH4, GPER1, COX18, MIR1539, MDH1, LOC100133461, DGCR2, PHPT1, MBTPS1, RGL2, SNORA9, FKBP9, DNAJC27-AS1, CAPG, GPATCH8, STXBP4, DCAF7, AOX1, SYNE2, TELO2, RFX3, MDH2, NUP153,
INTS12, NUDT21, AKAP8L, C19orf53, UQCC3, OGA, CYB561D1, MCRIP1, NUP133, LIN7C, GRHL2, CLDN3, MIR4521, H2AC8, SRP9, ECH1, NPAT, LINC00339, CCT7, SNHG1, R3HDML, COA4, ZNF793, SMIM15, CAV3,
AQR, TRMT11, LOC440700, CYP51A1, CNTNAP2, FAM149B1, PEX1, TSC22D1, SUPV3L1, HTR2C, MTBP, CCNL1, BLTP3B, PPIB, DGAT1, KNTC1, ARHGAP5, TMOD2, SNX5, C9orf40, NPRL2, ANAPC16, RPL21P28, CDCA7, SBK1,
RPL27A, CSDE1, TPM1, NRIP3, PPP2CA, ANKDD1A, GOLGB1, CCT5, COA5, CSRP2, UFD1, SLC12A8, ACTR8, AMER2, PRELP, C5orf22, FBXO42, POLH, AFG2B, PTRHD1, NRF1, METTL16, RINT1, RTL10, MTHFD2,
HAUS2, XRCC4, METAP1D, NFU1, PAPOLA, SLC4A2, ZDHHC2, H2BC14, ODF2L, YIPF5, NME6, XPO5, DERL2, MRPL13, PIKFYVE, CAMKMT, MRPS7, ZBTB49, DDX3X, ZDHHC5, NOVA1, BAG2, HNRNPD, CPNE8, DSCC1,
SCGB2B2, UBQLN2, ADAMTS19, MAU2, POLR2B, CTDSP2, TAF11, MXI1, RAB4B, TMUB2, CDK19, NDNF, BDNF-AS, ZNF875, RNF7, EXOSC2, BBS9, TSC22D2, CASP6, TECPR2, SETD5, MALAT1, H3C1, PGBD2, CSNK1G3,
H2BC8, EEF1B2, NSMCE2, ATP5MC2, LOC100132356, USP53, RGS5, RPRD1B, NUP50, GARS1, MFGE8, EPC2, MTRFR, RPS12, FGF2, PPA1, DNMT1, SNRPG, SKA2, DHX8, SIM2, GHRLOS, CBX7, KIF18B, CNOT9,
POLR2M, CNN3, FAM216A, EIF4A3, FBXO10, HELLS, WDR82, CEP44, PSMB2, MRPS11, SMC3, CDR2, PLEKHA8P1, MUTYH, LYSMD3, NUP62, IKZF4, PLPBP, TMEM87A, NOB1, POLR1H, SCARNA1, ETF1, SFRP5, STT3A,
STUB1, TREX1, GNB1L, MTF2, GADD45G, NUDT3, NAA15, GMPS, GTF3C2, ERBB2, PCGF3, TIGD4, PANK2, PAAF1, SNRPE, DLEC1, H2AC13, ZCCHC3, SLC25A3, ZNF790, CDK5, GAR1, RPL22, GPC6, RPL37,
ARSK, NCBP2, ATG16L2, OSBPL8, DBNDD1, ERLIN1, DDB1, CAMK1, PPP2R2B, TAS1R3, H2AJ, METAP2, PRDX6, EIF4B, PDE12, SRSF2, STAM, SLC6A20, CEP85, SUCO, TPI1P2, ASB3, CSTPP1, GGCT, ACAT2,
ATP5PB, SLC71A1, TPST1, POLR1F, VWDE, CGGBP1, SLC39A1, H3C4, XKR5, VPS29, DYNC1LI1, TMEM138, TM2D2, ZBTB14, LY86, SYT2, PPP4R3B, CLU, RBMXL1, TMEM243, NBR1, ARAP1, EIF2A, SEMA4G, HPS5,
TRAPPC11, KIT, CD109, GABARAPL1, TRIM52, EIF3K, LZTFL1, RABL3, CTDP1, CEP57, BCL2L13, KBTBD3, DPY19L4, CD164, C1orf21, FNBP4, KAT7, GFOD2, ST7-OT4, ZNF93, PDK1, KRT77, SRRT, DEPDC5, SLC15A4,
MIR636, VCPIP1, TSPAN3, RNF121, MIR3656, MIR935, ANKS1B, POGLUT3, PAFAH1B1, KLHL28, SLC5A6, PGM2, STK10, CWC27, CCT6A, DMC1, QPCTL, PKIA, ZNF527, RNF38, OXCT1, MAPK1IP1L, CSNK1G2, FGFR1OP2, TRERF1,
BUB1B, PMVK, C3orf38, DIPK1A, PMAIP1, SEC61A1, THOC5, C1QTNF4, COX14, SLC22A15, GOLGA3, PMM2, ACBD6, RGS7BP, PJA2, MTAP, GANAB, POLI, ANO6, CFDP1, DCAF12, USP11, NR1H2, PTMA, YEATS4,
DBT, H2AC15, SLC6A6, H4C2, TAF1C, BICD1, TP53, RYK, RAPGEF6, RPS20, ERLEC1, ZCCHC9, TIMM8B, UBXN2A, FEN1, LIPG, PTCD2, PALD1, WDR83, LOC653160, MIR345, MIR301B, ARPP19, PDE6D, ILRUN,
EMC9, AVPI1, UGDH, PARPBP, SELPLG, GEM, MAPKAPK5, SCAF11, CCDC87, SNHG9, APMAP, MYO9B, ZBTB40, RAX2, POLQ, RBM15, ZNF367, RXYLT1, SEPTIN2, MRPS21, FAT4, HNRNPK, CANX, MDN1, ZNF589,
HNRNPA0, RAB5A, TPR, DAP, SFXN5, MAP2K5, HBEGF, LRRC8D, USF3, ZNF672, H2AC6, BAG4, NFKBIL1, RBM26, CAP1, KDM5A, ICE1, SNORA57, PPP1CC, ATP5PF, MLF1, ACOXL, BRCA2, ZZEF1, RPAP1,
PTPN23, TMEM248, ANKZF1, CUL7, CDHR1, SRSF10, SNTB1, LOC286189, IRF9, SLC17A5, CASK, C2orf69, SIPA1L3, MIR4764, SKIC3, THBS3, YWHAG, CACNB1, SMAD3, TMEM258, ECHDC1, NSL1, ZRSR2, RPS2, MRPL27,
FLVCR2, UFL1, PAK1, KANSL3, TUBB2B, PHF20, SMCR8, PTP4A1, MIR205, SNORA50C, CNP, SYNM, HEXIM2, CCT6B, OSGEP, YPEL4, TBX4, SAV1, HPS3, PPP2R3C, SLC2A10, THAP2, PXMP4, PTPN12, SNORA65,
ARFGEF2, DAB1, INTS7, SDHD, LEPROTL1, L2HGDH, FAM234A, SLC35A4, TENT4B, BPHL, ATM, MYO1E, PMF1-BGLAP, SLC13A3, SELENOF, TCF12, TAF3, ARSA, XRCC6, NAP1L4, IKBIP, LOC389247, NPC2, NDUFS1, SLC26A6,
APTX, MORC3, DLST, ENO1-AS1, BZW1, EXOC7, RPLP2, HAUS5, ARFGEF1, GANC, HEBP1, ATP5IF1, EDC4, TBCB, SETD7, GGNBP2, PALM2AKAP2, METTL23, SEC14L5, AFF4, SS18, IRF6, CREBL2, SCML4, H2BC5,
MMP9, MRPS35, FBN1, STAT3, SLC25A38, ZNF574, DNAJC3, IRF1, ABRACL, DUOXA2, BNIP2, HOXA2, HSPA5, MRPS23, RPS26, FAM156A, ALKBH1, STAU1, MIR600, RFX5, ANKRD10, SEMA6C, ZMAT5, SNORD52, CLDN1,
NUFIP2, DNAJA3, BTF3L4, TBCK, LHFPL1, TBK1, ORMDL1, NUMB, EXOSC5, PRR11, POLR3A, H2BC13, CCDC86, SEC61A2, ZNF300, LOC100289361, SNORD12C, UPF2, PRPF38A, CD300A, SEC23IP, C11orf71, H3C6, CA5BP1, NDUFAB1,
EMX2, DUSP1, TNFRSF1A, ZFP91-CNTF, WWTR1-AS1, KLHL18, BHLHE41, RAP2C, FBXO8, RAD51AP1, RHBDD2, MCIDAS, STPG1, TAF10, CDC37L1, ATG9A, HECW1, ELOB, SMIM13, GLS, BCAN, MTHFD1, DMTF1, ZNF687, LAMTOR5,
DCAF11, IQGAP2, GGACT, THSD1P1, MAP1B, DCTN6, SAP30BP, TUFT1, PCCA, HNRNPUL1, HASPIN, BLM, DEDD2, TLDC2, RBL2, PPID, RAB4B-EGLN2, SPCS1, RPL10, USP38, DDOST, IGDCC4, PHAF1, ZC2HC1A, ZNF346,
RTL9, ZNF613, ZNF263, NSD1, ATPSCKMT, NOS1AP, VAC14, TNIK, SIRAL2, SNORA71E, MYO7A, ERAL1, MRPL46, FBXO5, SNRPD2, RBBP5, RPP38-DT, RPS25, LCK, NOS3, NUDCD3, CBLL1, DCAF16, ZNF12, CFAP69,
RSL24D1, DRAM2, YIPF4, ACAD9, WASHC5, TMEM79, OVCA2, ELL, NIBAN1, CDK12, HSP90AA1, USP43, CACNB4, GNPNAT1, RBM43, ABHD18, BMPR2, NRDC, FIRRM, SOCS4, SACK1G, RBL1, PKP2, DHX9, AOPEP,
PRKAG3, CREB3L4, CAND1, TACR1, CHRNB2, IL19, FHIP1A, ARFIP2, ACLY, ARF3, WRAP53, MRFAP1L1, NAV2-AS4, SRSF6, RPL36AL, RSL1D1, MST1, H4C8, NVL, SRP54, HMBS, PHAX, NUP93, THAP11, RELL2,
INTS15, COG4, TMEM64, SNHG6, MIR154, COQ5, ETV3, OBI1, TMEM186, CIT, SNHG12, TRPM3, CYCS, IQCK, NPM1, LRP6, UQCC2, TUBA1C, LTK, NDUFB5, RNF182, DESI1, LOC646626, CAB39L, C18orf32,
ARL15, PDSS2, UQCR10, TPX2, ZNRF3, CFAP298, DERL1, ORC1, LOC148413, GABPA, SNX13, MAP3K7, FBXL5, SCFD1, HTR7P1, UBE2D3, BOD1L1, SF3A2, CENPN, NKRF, KHDRBS2, PDCD7, ZNF165, SNORD110, SNHG7,
TOP3A, ECI2, MORC2, IFI6, TUBA8, TRIM44, TGFBRAP1, ZSWIM1, ZNF606, TMEM69, ZSCAN25, CCDC25, SMG5, TTLL13, NIP7, ASB13, ERBIN, RBSN, PYCR3, ZIC3, CBX5, RAB1A, ANKRD16, HPDL, RAB2A,
KXD1, DNAJC27, ASH2L, TMEM209, PRLH, TRIM37, LCTL, TMEM116, UTP3, PAFAH1B3, BCCIP, GOSR2, DEPDC1B, SENP1, RGMB, PTRH2, ANAPC10, WDR33, RGL1, AJUBA, SOD1, INA, FAHD1, RAB33B, SLF2,
KCTD16, ALDH6A1, TRAP1, TMEM107, MIR3652, PINX1, PSME3IP1, USP48, SNX11, EED, KCNS3, DLL3, CRTC1, MIR3165, CSRP1, FAM131A, LINC03042, CTCF, AP3D1, SCNN1B, UQCC5, SERBP1, SNORA26, CCDC47, NAT10,
CLXN, AARSD1, CDC6, ING1, ATP6AP2, SLC39A13, ZFYVE27, PTPN14, TMEM259, ZIC5, APH1B, HNRNPU, N4BP2, TIMM17B, PHF12, EIF4A1, TSPYL3, SEPSECS, SAMM50, MTO1, DDX39B, ZNHIT3, MRPS16, APEX1, SP7,
TBCEL, SMIM20, ZNF14, KDM3B, MTRR, SMIM43, ARHGAP26, SPAG5-AS1, PLPP1, USPL1, ABHD17C, SNX32, ZFC3H1, LSM3, GNAQ, PSPC1, SLC19A2, LIN52, ST7, MLPH, CHCHD4, NUF2, METTL1, COX7A2L, LOC145783,
STARD4, SLC3A2, HADHB, PRORP, NDUFA11, SMARCE1, OTULIN, GPR68, ATF4, CLPTM1, KIAA0825, PGAP3, C18ORF21, YWHAH, DYRK1B, TOGARAM1, MGAT2, H2AC14, VAMP2, RAB10, DIP2A, AKIRIN2, FAM169A, SNORD49A, MGST2,
TMEM97, KANSL1L, PHTF2, RUNDC1, MIR9-2HG, UBE2B, DR1, MIR1282, LOC100271832, POLR2C, EIF3D, CNOT8, SNORD25, FTL, SERINC2, ANP32E, DCTN1, LUC7L2, PYGB, POLR2I, XRN1, HNRNPH3, COXFA4, PPRC1, CCS,
TMED8, DHX15, HAND1, CPSF4, MED19, BTF3, VPS33A, TBL1XR1, CASD1, GRIP1, CDC45, NUDT16L1, XPC, EME1, ARIH1, CKAP2, PPP2R1B, CALML5, ST3GAL4, RBM39, ZSCAN23, CIP2A, ZDHHC6, RAB30, VRK3,
NCAPG, LHX6, SYT15, DYNC2I2, YBEY, RELCH, ZNF780B, POLR1A, TRPM7, GCC2, PDXP, GTF2H1, ANKRD13C-DT, SLC35E3, ZBTB4, TLE3, RWDD4, MTDH, SFRP4, OCIAD1, TMEM179B, ASB16-AS1, IL4I1, DCAF10, GTPBP4,
MIR423, PSMD3, SURF6, MIR302C, KLHL42, LDB2, SMAD5, MZF1, FAM81A, SLC4A1AP, ANAPC7, DHX57, UBQLN1, RBM4, SELENOV, PLEKHA5, TMEM98, BHLHE40, PPP3CA, AHR, RSPRY1, ST6GAL1, KCNB2, LYAR, NCOA3,
ARHGAP19-SLIT1, GIN1, CHPT1, ZNF513, ASAP1, MIR4741, SLC25A40, RND2, CHCHD6, EIF5B, CCDC77, BLOC1S2, DHX35, MIR496, NOL8, RPL27, ATP5MF-PTCD1, ARF4, MIP, DAZAP2, CISD2, CENPH, DDIT3, ZNF385D, MIR148A,
MFSD11, ZSCAN22, RSPH3, SEC22C, NOL7, WDFY2, MIR3661, CUL1, PDCL3, MIR4441, LINC02716, PSME3, SNORD54, SREK1IP1, VPS35, LOC284023, NUDT15, LOC440600, TMEM183BP, EIF2B5, MELK, RPL41, RTTN, CETN3, PSMB1,
ALDH9A1, H2AC7, RPS3, ADISSP, ZNF566, VCL, CCNH, MRPS27, CDC27, SETDB2, SBF2, ZNF428, NCR1, TERF2IP, GPAT4, MIR4449, MKLN1, OSBPL1A, LOC100289511, TUBA1B, SYVN1, CTH, U2SURP, FAM219B, HNRNPA1,
ZNF655, CNOT7, BCLAF1, C6orf132, LOC100131691, POU2F2, TRAF3IP2, WDR5B, RAB25, FLJ40194, TUBB3, C4orf46, MIR181A2HG, DSN1, PRDM10, CD2BP2, MGC12916, MIR4655, LOC100506023, HSP90B1, BSCL2, COG5, CCDC59, MRS2, MAN2B1,
LSR, WFDC2, KIF9, ZBTB45, UROS, PMF1, NFE2L1, SUPT7L, PLEKHJ1, FOSB, NECAP1, FTSJ3, EDC3, ADO, CD99P1, PTCD3, AHCYL2, CLK4, FAM149A, TTC32, UNC50, CCNC, ABCC10, FAM168A, DNAJC17,
ZMPSTE24, PRSS8, NGDN, ZNF584, CISD1, NKTR, MBD6, RPS6, NAA38, SNORD77, SPRY4, KDM4C, CMBL, H3C11, OLFML3, FKBP15, FNIP2, SOX2, H2BC4, CWC25, USP5, MRPL35, LEO1, RPL21, AGO1,
SLC25A11, MBOAT1, CHGA, ADAM33, VPS13A, HMGCR, CIART, RPS3A, RTF1, IWS1, MAPRE2, ARHGEF1, TMEM60, EIF3L, CNDP2, PPP3CB, BCL9, KIAA1614, RYR3, IMPDH2, GBA1LP, CYB561D2, SOWAHC, SNX16, MORN2,
ZNF473, SALL2, TRAPPC8, E2F3, SF3B1, GXYLT1, MGRN1, MED21, INPP5D, FNTA, TBC1D15, TIPRL, MCM5, AP3S2, SENP6, HACL1, SLC7A11, FASTKD4, HNRNPA2B1, MKI67, LOXL3, TRAPPC4, GSR, COPA, MKRN2,
PRRC1, HNRNPUL2, LOC344967, MCCC2, ITGAV, RSAD1, N4BP1, DACT1, GID4, CEP104, TGM2, PIF1, MMS22L, AMPD2, MIR3193, ANKRD11, GOSR1, GPR176, NOL4, TMEM128, SMAD1, MIR138-1, SPG7, SC5D, PLA2G6,
WDR6, TNKS, GPR26, MIR611, PHF21B, ZNF10, FBXO38, ANKRD13C, CLN6, ITPR2, GUCA1A, RBBP8, PCSK1, WDR4, HNRNPLL, ZNF341, PCF11, BET1L, ALAS1, CD99L2, ESRP2, FANCL, KYAT3, EEF1A1, SNORD104,
MRPL48, LENG1, GADD45GIP1, CDR2L, IFT80, UBE2M, CRKL, FOXL1, CDC7, SEMA3B, MMP14, ERP29, PLEKHB1, VKORC1, ARL6IP1, TKFC, ZNF684, ZNF460, RNF167, SNORA13, POLR3G, VMAC, FMN1, MYL12B, DTL,
DPM1, CA12, PRDM10-DT, PTGES3, ADM, CTDSPL2, SNORA14B, PLEKHF1, UFC1, RAB1B, ST7-AS1, RERE, COMMD9, ARHGAP5-AS1, RAVER1, ROMO1, ATF1, RPS13, BMS1, SAP18, CENPO, MASTL, CALU, ATXN10, NHLRC2,
RBM7, CBLB, ZNF622, COPS5, ZNF483, RPS28, RMI1, XPO4, TOR1AIP1, DOCK1, SNORD50B, L3MBTL2, MFSD8, DUS2, DDX50, SERP1, EMC4, METTL25, HCG18, TMEM101, FDPS, LPCAT4, C2orf42, FAM124A, FRMPD1,
EPHA1, DNAJC10, PICK1, SLF1, MRPL43, COX20, KIF20B, PRPF38B, ZBED3, FAM161A, PQBP1, DCLRE1A, PCLAF, MYL6B, SYNGAP1, MSH2, MFSD1, LRBA, ORC5, SV2C, SEPTIN10, NUCLEOLIN, MT1JP, GRK4, KPNA6,
MDM2, SEMA4A, FAIM, H2AC16, HDAC3, ZNF271P, SCAF8
